Peptidase M24
Homo sapiens, Enrichr library InterPro Domains 2019

Set type: genes whose proteins contain a domain or belong to a family
Resource: https://www.ebi.ac.uk/interpro/

Genes (9):
METAP1, METAP1D, METAP2, PA2G4, PEPD, SUPT16H, XPNPEP1, XPNPEP2, XPNPEP3
